telomere cap complex
Mus musculus, Gene Ontology annotations

A complex of DNA and protein located at the end of a linear chromosome that protects and stabilizes a linear chromosome.

Identifier: GO:0000782
Parent terms: is a protein-DNA complex; part of chromosome, telomeric repeat region
Child terms with annotated genes: nuclear telomere cap complex (11)
Aspect: cellular component
Evidence codes: IDA direct assay; IEA electronic annotation

Genes annotated directly (1):
- Terf2 (telomeric repeat binding factor 2): part of, IDA PMID:28031483; IEA

Further genes annotated to more specific terms (10):
- Acd (adrenocortical dysplasia)
- Ctc1 (CTS telomere maintenance complex component 1)
- Pot1a (protection of telomeres 1A)
- Pot1b (protection of telomeres 1B)
- Stn1 (STN1, CST complex subunit)
- Ten1 (TEN1 telomerase capping complex subunit)
- Terb1 (telomere repeat binding bouquet formation protein 1)
- Terf1 (telomeric repeat binding factor 1)
- Terf2ip (telomeric repeat binding factor 2, interacting protein)
- Tinf2 (Terf1 (TRF1)-interacting nuclear factor 2)
